Organism: Homo sapiens
Source: miEAA, GO Annotations indirect mature

microRNAs (18):
- hsa-miR-1-3p
- hsa-miR-100-3p
- hsa-miR-10b-5p
- hsa-miR-1180-5p
- hsa-miR-1252-5p
- hsa-miR-132-3p
- hsa-miR-146b-5p
- hsa-miR-197-3p
- hsa-miR-199a-5p
- hsa-miR-199b-5p
- hsa-miR-24-3p
- hsa-miR-27a-3p
- hsa-miR-29b-3p
- hsa-miR-3200-5p
- hsa-miR-345-5p
- hsa-miR-7114-3p
- hsa-miR-8068
- hsa-miR-92a-3p

microRNA set: positive regulation of thyroid hormone generation (GO:2000611)
